# D-amino-acid dehydrogenase activity

Organism: Mus musculus
Source: Gene Ontology annotations
Aspect: molecular function
Evidence codes: IMP mutant phenotype

Catalysis of the reaction: a D-alpha-amino acid + a quinone + H2O = a 2-oxocarboxylate + a quinol + NH4+.

Genes annotated directly (1):
- Dao (D-amino acid oxidase): enables, IMP PMID:1686595

Identifier: GO:0008718
Synonyms: D-amino-acid:(acceptor) oxidoreductase (deaminating); D-amino-acid:acceptor oxidoreductase (deaminating)
Parent terms: is a oxidoreductase activity, acting on the CH-NH2 group of donors
